# leptomycin B binding

Organism: Macaca mulatta
Source: Gene Ontology annotations
Aspect: molecular function
Evidence codes: IEA electronic annotation

Binding to leptomycin B.

Genes annotated directly (1):
- ID3 (inhibitor of DNA binding 3): enables, IEA

Identifier: GO:1901707
Parent terms: is a fatty acid binding; is a heterocyclic compound binding
